NKX3-1 (NK3 homeobox 1)
Homo sapiens, ChEA3 tissue library, prostate

Content: genes co-expressed with the factor in samples of this tissue

Co-expressed genes (300):
IQGAP2, TMPRSS2, GRHL2, TMEM268, LRIG1, ARFGEF3, C9orf152, KLK2, SPDEF, ERGIC1, PASK, SLC45A3, ARHGAP6, NAAA, TAOK3, SPATA13, ACACA, PLPP1, PHF8, HOMER2, KLK3, SORD, GLB1L2, SASH1, CHRNA2,
PDE9A, FKBP5, STEAP2, VIPR1, EPHX2, CAB39L, ABCC4, FBXO25, DPP4, ACSS1, PDIA5, ZNF275, C1orf116, AZGP1, SLC15A2, MKLN1, SHROOM2, ACSL3, TBX3, FAM174B, SCARB2, ELOVL7, ZNF761, ABAT, PDZRN3,
ZNF652, CASD1, AZGP1P1, DOP1B, ZNF827, ZNF613, ANKH, KLK4, ZKSCAN1, PPM1H, MAP7, HIPK2, GCNT1, GTF3C1, MBOAT2, TMEM87B, BEND4, SHROOM3, LIFR, RAB3D, GK5, TECPR1, GALNT7, SLC7A8, IL1R1,
KIF5C, ABHD2, GGT1, SLC2A12, CANT1, SLC25A42, TMEM121B, AKAP1, SERINC5, NPDC1, PMEPA1, TRGC1, VPS26B, KBTBD11, CDYL2, TRPM4, MTCL2, TXNDC11, MAF, RDH11, SYT7, ELAPOR1, ATOSA, SLC22A23, ENDOD1,
REPS2, TRIM3, GOLGB1, GRK3, ZNF350, DDX17, SLC44A4, PTPRN2, TRPM8, MYBPC1, FZD5, SLC9A2, ARFGAP3, SPTBN2, CHRM1, LNPEP, UBN2, BICRAL, ACADL, ALDH6A1, PLA2G12A, XBP1, CBFA2T2, ELOVL5, DPY19L3,
LIG3, ZNF75D, TXNDC16, HGD, LONP2, SORBS2, BCAS1, HID1, AMD1, STON1, AGFG2, EHF, PPP3CA, TSC22D3, PCMTD1, GHR, GOLM1, PTPN18, ARSD, ENTPD5, DMXL1, GREB1, CERS4, CSGALNACT1, SMAD9,
TCAF1, ELK4, NWD1, NEDD4L, KDM4B, SETD7, ATP8A1, KANSL1L, TMTC2, SEC22C, UTRN, PLA2G4F, SPECC1L, PLEKHH1, NCAPD3, PCCA, CUX2, CORO2A, MTERF4, PPM1A, TRPV6, PTCH1, NECAB3, GUCY1A1, NFIB,
TPM3P9, CCDC149, ZNF528, FOXA1, SLC13A3, FYRD1, PPM1K, SPG11, PDLIM5, ACOX1, TFDP2, SLC30A4, KLF15, SECISBP2L, MPDZ, TTC38, RABEP1, ACSM3, MCF2L, ST6GALNAC1, MPC2, SMAD4, IL20RA, TOM1L2, HMGXB3,
GJB1, FAM13C, TUB, TBC1D16, ACP3, ATRX, ZNF615, SEC16A, LRRC26, TSHZ1, PDE3B, SLC43A1, STXBP6, RBM47, HECTD4, PPP1R13B, AXIN2, PNPLA7, TXLNGY, ZNF552, RABEP2, EPN2, MYCBP2, RREB1, SYNRG,
HERC3, OGT, BDH1, SIDT2, HERPUD1, CHD6, GALNT17, ZDHHC21, ATP11B, SLC4A4, ADPGK, MTMR9, C1orf21, SNX25, CPNE4, PARM1, TMEM192, TRRAP, PLPP6, TMEM198B, TM9SF3, COBL, LPP, PPP1CB, NCOA1,
CTD-2224J9.8, CAMKK2, ICA1, ZNF587, RTN1, TNRC6B, TTC6, SLC2A10, ATG2B, NEO1, PNKD, MIOS, TUT7, DCAF6, GOLGA2P7, ZNF649, RAB27A, NIPAL2, TMEM47, SFXN2, PGM3, FZD1, AC074141.3, KMT2C, MANSC1,
KLF9, WNK2, GARRE1, SH3BGRL2, SMS, RBL2, ZNF875, PIKFYVE, LDLRAD3, LARP4B, GCC2, NEFH, SPOCK1, MRTFB, GPD1L, PM20D2, TBC1D9, TMEM168, ZBTB20, RAB3B, KIF13B, TMEM220, SLC39A6, ZNF704, FARP1
